Transcription factor: MBD6 (methyl-CpG binding domain protein 6)
Species: Homo sapiens
Database: ChEA3 tissue library, ovary
Content: genes co-expressed with the factor in samples of this tissue

Co-expressed genes (300):
GSK3A, CSNK1D, SF3A1, CAPN5, RP1-130H16.18, ANKRD24, TET3, RP11-571F15.3, DENND4B, CDK11B, RNF123, GRK2, PACS1, SREBF1, ZNF296, IL17REL, EWSR1, WIPF1, HNRNPA1P76, TMEM184B, PSKH1, TSSK3, PRR14, NATD1, ARF3,
NCKIPSD, AC129492.1, WBP2, MRTFA, LHPP, BET1L, PCBP1, CLCN6, SRRM2, RANBP10, NBEAL2, AC004985.12, HIRA, LENG8, KB-1183D5.16, CNOT3, ZMIZ1, NUBP2, SYVN1, MYPOP, PHRF1, RP11-385M4.2, PPIL2, SUPT6H, NAA11,
KCNJ4, PLEKHM2, RP11-874G11.1, RP11-206L10.2, PGS1, NCOR2, MTA1, PNKP, YTHDF2P1, TMEM94, USF1P1, ATG4B, SPATA2, MED25, KDM5C, MAF, MBOAT7, CD99L2, RNF44, BORCS8-MEF2B, SCAF4, AC006466.5, MPC1L, CD247, ABHD17AP5,
SLC9A1, RP1-203P18.1, BAHD1, CYB5R3, IGLV2-18, SEC14L1, VPS9D1, EDC4, PER1, FAM219A, PTGDR, NADK, RAB33A, AC018755.18, AKAP13, NPRL3, RAB7A, MLXIP, CLSTN1, TOM1L2, CTDSP2, DND1P1, SAMD4B, GET4, RP11-357G3.1,
ZBTB7B, SRCAP, USP35, OR7E39P, FAM53C, PACSIN2, BCL9L, RPL29P11, CD2, SUN2, CCDC92, PPARD, DNAJB2, TMEM121, ZC3H3, BRWD3, LL22NC03-22A12.12, TMEM201, INPPL1, WDTC1, CBLN3, GMIP, PTPN23, TMEM259, CTD-2021A8.3,
ACSS1, RP11-296A18.5, ZFP36, EPN3, PNPLA2, IGLV2-33, CSK, ZNF385A, SRF, TAB1, PBX2, KCTD21, ASCC2, CLEC4GP1, ARHGDIA, IGBP1P1, PTOV1, STXBP2, FASN, FHIP1B, RGS19, YY1, TFE3, PAK4, ZC3H18,
TCIRG1, R3HDM1, VPS37C, DCAF15, CYTH4, DOK3, FMNL1, FGR, P2RX1, PRR12, MEIS3P2, DRC5, MGAT1, DUX4L50, JMJD7-PLA2G4B, PACS2, RARA, EP400, CORO1B, RNF31, RAI1, CREBBP, GBA2, TYK2, RPS19P6,
PHC2, SCAF1, ARHGAP27, GOLGA6L7, ACTG1P11, ACTG1P2, ZNF316, AKAP8L, SCYL1, NCF1B, APBB1, ULK1, TSC22D4, NCKAP5L, CSF2RB, SLC35E1P1, CA15P2, RAB11FIP3, FAM50B, OGDH, REXO1, SH2D3C, ALDH3B2, FLOT2, AZIN2,
KLF13, TP53I13, COG1, FUS, NCF1C, MLLT1, GRK6, RELT, NUDT16, RAB40C, GYS1, ANP32A, SLC38A10, PRRC2B, EEFSEC, SCAMP4, HIF1AN, RASL12, SNRNP70, MYO1F, GNA12, SETD1B, BATF2, LILRB3, WASF2,
KIAA0513, CHERP, HECA, ZNF319, KDM4B, ATP13A1, ENTPD6, ATP1A1, ABTB1, AKT2, GPC1, KSR1, TMEM150C, CTD-3088G3.8, ZSWIM9, RAB1B, PWWP2B, DGCR2, RP1-229K20.5, PGAP6, ARHGEF17, CC2D1A, FNDC10, SIPA1, MAP1S,
PRKD2, PRPF31, TGFB1, GNB1, CD276, AC138744.2, PIK3R5, AP5B1, TBC1D17, CAMTA2, RP1-102E24.6, TNFRSF10C, CASC3, LILRA3, PICK1, RP13-638C3.6, SH3BP2, RBM14, AKT1S1, TAF1C, ATG16L2, AMPD2, PRX, CXCR1, FRAT1,
CFP, PRRC2A, PRMT2IP, SUPT5H, SPEN, FRMD8, RP11-174O3.1, ARFGAP1, GAA, ONECUT1, CSF3R, ANP32AP1, TAS2R62P, CCDC97, THEMIS2, ADGRG3, GRAMD1A, SLC43A2, MAP3K10, RP11-12J10.3, DOT1L, BCL3, DYRK1B, LAMB2, SETD1A
